# MP_ABNORMAL_SWEAT_GLAND_MORPHOLOGY

Organism: Mus musculus
Source: MSigDB 2026.2.Mm, Mammalian Phenotype Ontology

any structural anomaly of any of the coil glands of the skin that secrete sweat

Members (8):
- Ctnnb1 (catenin beta 1)
- Eda (ectodysplasin-A)
- Edar (ectodysplasin-A receptor)
- En1 (engrailed 1)
- Lmna (lamin A)
- Nsdhl (NAD(P) dependent steroid dehydrogenase-like)
- Traf6 (TNF receptor-associated factor 6)
- Wnt10a (WNT family member 10A)

Exact source: MP:0000674
